GO term: vacuole fusion, non-autophagic
Species: Rattus norvegicus
Database: Gene Ontology annotations
Description: The fusion of two vacuole membranes to form a single vacuole.
Identifier: GO:0042144
Synonyms: homotypic vacuole fusion; homotypic vacuole fusion (non-autophagic); homotypic vacuole fusion, non-autophagic; vacuole fusion (non-autophagic)
Parent terms: is a vacuole fusion
Aspect: biological process
Evidence codes: IBA biological aspect of ancestor; IEA electronic annotation; ISO sequence orthology

Genes annotated directly (3):
- Hid1 (HID1 domain containing): acts upstream of or within, ISO
- Vps16 (VPS16 core subunit of CORVET and HOPS complexes): involved in, IEA
- Ykt6 (YKT6 vesicular SNARE protein): involved in, IBA
